# abnormal neural tube closure

Organism: Mus musculus
Source: Mouse Genome Informatics, Mammalian Phenotype annotations of single-gene genotypes

any anomaly in the last step in the formation of the neural tube, where the paired neural folds are brought together and fuse at the dorsal midline

Genes whose perturbation gives this phenotype (139):
- Laptm4b (lysosomal-associated protein transmembrane 4B): Laptm4b<tm1e.1(KOMP)Wtsi>/Laptm4b<tm1e.1(KOMP)Wtsi>
- Sec24b (SEC24 homolog B, COPII coat complex component): Sec24b<krb>/Sec24b<krb> PMID:20215345
- Uhrf1 (ubiquitin-like, containing PHD and RING finger domains, 1): Uhrf1<tm1Hko>/Uhrf1<tm1Hko> PMID:17994007
- crn (cranioschisis): crn/crn PMID:6391574
- Afdn (afadin, adherens junction formation factor): Afdn<em1(IMPC)Mbp>/Afdn<+>
- Ift172 (intraflagellar transport 172): Ift172<tm2b(EUCOMM)Hmgu>/Ift172<tm2b(EUCOMM)Hmgu>
- Lipt2 (lipoyl(octanoyl) transferase 2 (putative)): Lipt2<em1(IMPC)Bay>/Lipt2<em1(IMPC)Bay>
- Nog (noggin): Nog<tm1Amc>/Nog<tm1Amc> PMID:11330864; Nog<em1(IMPC)Mbp>/Nog<em1(IMPC)Mbp>
- Trpm6 (transient receptor potential cation channel, subfamily M, member 6): Trpm6<tm1.1Rws>/Trpm6<tm1.1Rws> PMID:19692351
- Cdk8 (cyclin dependent kinase 8): Cdk8<tm1b(EUCOMM)Hmgu>/Cdk8<tm1b(EUCOMM)Hmgu>
- Faf2 (Fas associated factor family member 2): Faf2<em1(IMPC)Mbp>/Faf2<em1(IMPC)Mbp>
- Ybx1 (Y box protein 1): Ybx1<tm1Ley>/Ybx1<tm1Ley> PMID:15899865
- Nr6a1 (nuclear receptor subfamily 6, group A, member 1): Nr6a1<tm1Coo>/Nr6a1<tm1Coo> PMID:11134352; Nr6a1<tm1b(EUCOMM)Wtsi>/Nr6a1<tm1b(EUCOMM)Wtsi>
- Ambra1 (autophagy/beclin 1 regulator 1): Ambra1<em1(IMPC)Bay>/Ambra1<em1(IMPC)Bay>
- Wls (wntless WNT ligand secretion mediator): Wls<em1Jgg>/Wls<em1Jgg> PMID:34587386; Wls<em2Jgg>/Wls<em2Jgg> PMID:34587386
- Cox18 (cytochrome c oxidase assembly protein 18): Cox18<em1(IMPC)J>/Cox18<em1(IMPC)J>
- Slc35b4 (solute carrier family 35, member B4): Slc35b4<tm1.1(KOMP)Vlcg>/Slc35b4<tm1.1(KOMP)Vlcg>
- Plagl1 (pleiomorphic adenoma gene-like 1): Plagl1<Gt(OST181461)Lex>/Plagl1<+> PMID:20167925; Plagl1<Gt(OST181461)Lex>/Plagl1<Gt(OST181461)Lex> PMID:20167925
- Dennd1a (DENN domain containing 1A): Dennd1a<em1(IMPC)Mbp>/Dennd1a<em1(IMPC)Mbp>; Dennd1a<em1(IMPC)Mbp>/Dennd1a<+>
- Nsmce2 (NSE2/MMS21 homolog, SMC5-SMC6 complex SUMO ligase): Nsmce2<em1(IMPC)Bay>/Nsmce2<em1(IMPC)Bay>
- Specc1l (sperm antigen with calponin homology and coiled-coil domains 1-like): Specc1l<Gt(DTM096)Byg>/Specc1l<Gt(RRH048)Byg> PMID:26787558; Specc1l<Gt(DTM096)Byg>/Specc1l<Gt(DTM096)Byg> PMID:26787558; Specc1l<Gt(RRH048)Byg>/Specc1l<Gt(RRH048)Byg> PMID:26787558; 2 more
- Tet1 (tet methylcytosine dioxygenase 1): Tet1<tuft>/Tet1<tuft> PMID:26989192
- Slc25a32 (solute carrier family 25, member 32): Slc25a32<Gt(IST11480G10)Tigm>/Slc25a32<Gt(IST11480G10)Tigm> PMID:29666258
- Fuz (fuzzy planar cell polarity protein): Fuz<Gt(AN0439)Wtsi>/Fuz<Gt(AN0439)Wtsi> PMID:19877275; Fuz<em1(IMPC)Mbp>/Fuz<em1(IMPC)Mbp>
- Sptan1 (spectrin alpha, non-erythrocytic 1): Sptan1<Gt(RRQ171)Byg>/Sptan1<Gt(RRQ171)Byg> PMID:22159418; Sptan1<em1(IMPC)Mbp>/Sptan1<em1(IMPC)Mbp>
- Xrcc2 (X-ray repair complementing 2): Xrcc2<tm1Jtk>/Xrcc2<tm1Jtk> PMID:11118202
- Sass6 (SAS-6 centriolar assembly protein): Sass6<em1(IMPC)Bay>/Sass6<em1(IMPC)Bay>
- Scube1 (signal peptide, CUB domain, EGF-like 1): Scube1<tm1Rbya>/Scube1<tm1Rbya> PMID:18303018
- Slc30a9 (solute carrier family 30 (zinc transporter), member 9): Slc30a9<em1(IMPC)Bay>/Slc30a9<em1(IMPC)Bay>
- Ranbp1 (RAN binding protein 1): Ranbp1<tm1b(KOMP)Wtsi>/Ranbp1<tm1b(KOMP)Wtsi>; Ranbp1<Gt(S17-6E1)1.1Sor>/Ranbp1<Gt(S17-6E1)1.1Sor> PMID:25452572
- Slc25a1 (solute carrier family 25 (mitochondrial carrier, citrate transporter), member 1): Slc25a1<tm1b(EUCOMM)Wtsi>/Slc25a1<tm1b(EUCOMM)Wtsi>
- Fhod3 (formin homology 2 domain containing 3): Fhod3<em1(IMPC)Mbp>/Fhod3<em1(IMPC)Mbp>; Fhod3<em1(IMPC)Mbp>/Fhod3<+>
- Lamc1 (laminin, gamma 1): Lamc1<tm1Umr>/Lamc1<tm1Umr> PMID:12122064
- Nat2 (N-acetyltransferase 2 (arylamine N-acetyltransferase)): Nat2<tm1Esim>/Nat2<+> PMID:17961509
- Pibf1 (progesterone immunomodulatory binding factor 1): Pibf1<tm1.1(KOMP)Vlcg>/Pibf1<tm1.1(KOMP)Vlcg>
- Opa1 (OPA1, mitochondrial dynamin like GTPase): Opa1<em1(IMPC)Bay>/Opa1<em1(IMPC)Bay>
- Adar (adenosine deaminase, RNA-specific): Adar<tm1b(EUCOMM)Wtsi>/Adar<tm1b(EUCOMM)Wtsi>
- Glmn (glomulin, FKBP associated protein): Glmn<em1(IMPC)Bay>/Glmn<em1(IMPC)Bay>
- Vangl2 (VANGL planar cell polarity 2): Vangl2<Lp>/Vangl2<+> PMID:8088438
- Axd (axial defects): Axd/Axd PMID:21262862
- Tfap2a (transcription factor AP-2, alpha): Tfap2a<tm1Will>/Tfap2a<tm2.1Will> PMID:25381013
- Grhl3 (grainyhead like transcription factor 3): Grhl3<tm1Bogi>/Grhl3<tm1Bogi> PMID:16949565; Grhl3<ct>/Grhl3<ct> PMID:1615432; Grhl3<ct>/Grhl3<ct> PMID:8275849
- Psmg1 (proteasome (prosome, macropain) assembly chaperone 1): Psmg1<tm1b(KOMP)Wtsi>/Psmg1<+>
- Gt(ROSA)26Sor (gene trap ROSA 26, Philippe Soriano): Gt(ROSA)26Sor<tm3(tetO-EGFP,-RNAi:T)Bgh>/Gt(ROSA)26Sor PMID:22995555
- Isyna1 (myo-inositol 1-phosphate synthase A1): Isyna1<em1(IMPC)Bay>/Isyna1<em1(IMPC)Bay>
- Epcam (epithelial cell adhesion molecule): Epcam<Gt(RST556)Byg>/Epcam<Gt(RST556)Byg> PMID:20046825
- Pcsk5 (proprotein convertase subtilisin/kexin type 5): Pcsk5<tm1b(KOMP)Mbp>/Pcsk5<tm1b(KOMP)Mbp>
- Fgfr1 (fibroblast growth factor receptor 1): Fgfr1<tm3.1Sor>/Fgfr1<tm3.1Sor> PMID:16421190
- Ankmy2 (ankyrin repeat and MYND domain containing 2): Ankmy2<em1(IMPC)Bay>/Ankmy2<em1(IMPC)Bay>
- Anapc15 (anaphase promoting complex C subunit 15): Anapc15<tm1.1(KOMP)Vlcg>/Anapc15<tm1.1(KOMP)Vlcg>
- Rc3h1 (RING CCCH (C3H) domains 1): Rc3h1<tm1.2Cgv>/Rc3h1<tm1.2Cgv> PMID:23583642
- Alg10 (ALG10 alpha-1,2-glucosyltransferase): Alg10b<tm1.1(KOMP)Vlcg>/Alg10b<tm1.1(KOMP)Vlcg>
- Pkmyt1 (protein kinase, membrane associated tyrosine/threonine 1): Pkmyt1<em1(IMPC)J>/Pkmyt1<em1(IMPC)J>
- Taf12 (TATA-box binding protein associated factor 12): Taf12<em1(IMPC)Mbp>/Taf12<+>
- Asf1a (anti-silencing function 1A histone chaperone): Asf1a<tm1b(KOMP)Wtsi>/Asf1a<tm1b(KOMP)Wtsi>
- Ptch1 (patched 1): Ptch1<tm1Zim>/Ptch1<tm1Zim> PMID:9585239
- Sfmbt2 (Scm-like with four mbt domains 2): Sfmbt2<em1(IMPC)Mbp>/Sfmbt2<em1(IMPC)Mbp>
- Ift140 (intraflagellar transport 140): Ift140<cauli>/Ift140<cauli> PMID:24009529
- Kat2a (K(lysine) acetyltransferase 2A): Kat2a<tm1Nkt>/Kat2a<tm1Nkt> PMID:11027331; Kat2a<tm1Roth>/Kat2a<tm3Roth> PMID:18330926
- Arhgap35 (Rho GTPase activating protein 35): Arhgap35<m1Bchd>/Arhgap35<m1Bchd> PMID:26859289; Arhgap35<tm1Jset>/Arhgap35<tm1Jset> PMID:26859289; Arhgap35<m1Bchd>/Arhgap35<tm1Jset> PMID:26859289
- Ipo9 (importin 9): Ipo9<em1(IMPC)Bay>/Ipo9<em1(IMPC)Bay>
- Scrib (scribbled planar cell polarity): Scrib<tm1b(NCOM)Mfgc>/Scrib<tm1b(NCOM)Mfgc>
- Cecr2 (CECR2, histone acetyl-lysine reader): Cecr2<tm2b(EUCOMM)Hmgu>/Cecr2<tm2b(EUCOMM)Hmgu>; Cecr2<tm2b(EUCOMM)Hmgu>/Cecr2<+>
- Stk11 (serine/threonine kinase 11): Stk11<tm1Tpm>/Stk11<tm1Tpm> PMID:11509733; Stk11<tm2.1Tpm>/Stk11<tm2.1Tpm> PMID:11509733
- Pnpla6 (patatin-like phospholipase domain containing 6): Pnpla6<tm1Blw>/Pnpla6<tm1Blw> PMID:12640454
- Dhx29 (DExH-box helicase 29): Dhx29<tm1.1(KOMP)Vlcg>/Dhx29<tm1.1(KOMP)Vlcg>
- Bmp4 (bone morphogenetic protein 4): Bmp4<tm1b(EUCOMM)Hmgu>/Bmp4<tm1b(EUCOMM)Hmgu>
- Pax2 (paired box 2): Pax2<tm1Pgr>/Pax2<tm1Pgr> PMID:8951055
- Tmem132a (transmembrane protein 132A): Tmem132a<tm1b(KOMP)Wtsi>/Tmem132a<tm1b(KOMP)Wtsi>
- Ift43 (intraflagellar transport 43): Ift43<tm1b(EUCOMM)Hmgu>/Ift43<tm1b(EUCOMM)Hmgu>
- Chchd1 (coiled-coil-helix-coiled-coil-helix domain containing 1): Chchd1<tm1.1(KOMP)Vlcg>/Chchd1<tm1.1(KOMP)Vlcg>
- Pcnp (PEST proteolytic signal containing nuclear protein): Pcnp<em1(IMPC)Mbp>/Pcnp<em1(IMPC)Mbp>
- Atp1b1 (ATPase, Na+/K+ transporting, beta 1 polypeptide): Atp1b1<em1(IMPC)Mbp>/Atp1b1<em1(IMPC)Mbp>
- Got2 (glutamatic-oxaloacetic transaminase 2, mitochondrial): Got2<em1(IMPC)Mbp>/Got2<em1(IMPC)Mbp>
- Hibch (3-hydroxyisobutyryl-Coenzyme A hydrolase): Hibch<em1(IMPC)Tcp>/Hibch<em1(IMPC)Tcp>; Hibch<em1(IMPC)Tcp>/Hibch<+>
- Snx3 (sorting nexin 3): Snx3<tm1.1(KOMP)Vlcg>/Snx3<tm1.1(KOMP)Vlcg>
- Gli2 (GLI-Kruppel family member GLI2): Gli2<tm1Blnw>/Gli2<tm1Blnw> PMID:19056373
- Fadd (Fas associated via death domain): Fadd<tm1e.1(KOMP)Wtsi>/Fadd<tm1e.1(KOMP)Wtsi>
- Ccnf (cyclin F): Ccnf<tm1.1Sje>/Ccnf<tm1.1Sje> PMID:14993286
- Uggt1 (UDP-glucose glycoprotein glucosyltransferase 1): Uggt1<em1(IMPC)Mbp>/Uggt1<em1(IMPC)Mbp>
- Dsp (desmoplakin): Dsp<em1(IMPC)Mbp>/Dsp<+>
- m7Sapc: m7Sapc/m7Sapc PMID:16354937
- Rgl1 (ral guanine nucleotide dissociation stimulator,-like 1): Rgl1<em1(IMPC)Mbp>/Rgl1<em1(IMPC)Mbp>
- Pole2 (polymerase (DNA directed), epsilon 2 (p59 subunit)): Pole2<em1(IMPC)Mbp>/Pole2<+>
- Prrc2c (proline-rich coiled-coil 2C): Prrc2c<em1(IMPC)J>/Prrc2c<em1(IMPC)J>
- Ndufb5 (NADH:ubiquinone oxidoreductase subunit B5): Ndufb5<em1(IMPC)Bay>/Ndufb5<em1(IMPC)Bay>
- Dnaaf2 (dynein, axonemal assembly factor 2): Dnaaf2<tm1.1(KOMP)Vlcg>/Dnaaf2<tm1.1(KOMP)Vlcg> PMID:31107948
- Men1 (multiple endocrine neoplasia 1): Men1<tm1.1Zqw>/Men1<tm1.1Zqw> PMID:12782272; Men1<tm1Zqw>/Men1<tm1Zqw> PMID:12782272
- Bbox1 (gamma-butyrobetaine hydroxylase 1): Bbox1<tm1b(KOMP)Wtsi>/Bbox1<tm1b(KOMP)Wtsi>
- Efna5 (ephrin A5): Efna5<tm1Ddmo>/Efna5<tm1Ddmo> PMID:11089974
- Slc40a1 (solute carrier family 40 (iron-regulated transporter), member 1): Slc40a1<ffe>/Slc40a1<ffe> PMID:17289807
- Fbxw7 (F-box and WD-40 domain protein 7): Fbxw7<tm1Kin>/Fbxw7<tm1Kin> PMID:14672936
- Flrt3 (fibronectin leucine rich transmembrane protein 3): Flrt3<tm1Rob>/Flrt3<tm1Rob> PMID:18448090
- Trim28 (tripartite motif-containing 28): Trim28<tm1Fca>/Trim28<tm1Fca> PMID:21163256
- Lrp6 (low density lipoprotein receptor-related protein 6): Lrp6<m10Bei>/Lrp6<m10Bei> PMID:23968836
- Mthfd1 (methylenetetrahydrofolate dehydrogenase (NADP+ dependent), methenyltetrahydrofolate cyclohydrolase, formyltetrahydrofolate synthase): Mthfd1<tm1.1Rzn>/Mthfd1<tm1.1Rzn> PMID:23704330
- Rab23 (RAB23, member RAS oncogene family): Rab23<opb>/Rab23<opb> PMID:7720556
- Zmym2 (zinc finger, MYM-type 2): Zmym2<em1(IMPC)Bay>/Zmym2<em1(IMPC)Bay>
- Kif3a (kinesin family member 3A): Kif3a<tm1Gsn>/Kif3a<tm1Gsn> PMID:10220415
- Egr1 (early growth response 1): Egr1<tm1b(NCOM)Mfgc>/Egr1<tm1b(NCOM)Mfgc>
- Junb (jun B proto-oncogene, AP-1 transcription factor subunit): Junb<tm1b(EUCOMM)Hmgu>/Junb<tm1b(EUCOMM)Hmgu>
- Greb1l (growth regulation by estrogen in breast cancer-like): Greb1l<em1(IMPC)J>/Greb1l<em1(IMPC)J>
- Alkbh1 (alkB homolog 1, histone H2A dioxygenase): Alkbh1<tm1Klng>/Alkbh1<tm1Klng> PMID:21072209; Alkbh1<tm1Klng>/Alkbh1<+> PMID:21072209
- Uqcc3 (ubiquinol-cytochrome c reductase complex assembly factor 3): Uqcc3<em1(IMPC)Bay>/Uqcc3<em1(IMPC)Bay>
- Ctnnal1 (catenin alpha like 1): Ctnnal1<Gt(RRJ603)Byg>/Ctnnal1<Gt(RRJ603)Byg> PMID:32258033
- Brap (BRCA1 associated protein): Brap<em1(IMPC)Mbp>/Brap<em1(IMPC)Mbp>
- Brd2 (bromodomain containing 2): Brd2<Gt(RRE050)Byg>/Brd2<Gt(RRE050)Byg> PMID:19301389
- Celsr1 (cadherin, EGF LAG seven-pass G-type receptor 1): Celsr1<tm1.1Fati>/Celsr1<tm1.1Fati> PMID:19357712
- Arpc1a (actin related protein 2/3 complex, subunit 1A): Arpc1a<em1(IMPC)J>/Arpc1a<em1(IMPC)J>
- Csk (c-src tyrosine kinase): Csk<tm2b(EUCOMM)Hmgu>/Csk<tm2b(EUCOMM)Hmgu>
- Ints10 (integrator complex subunit 10): Ints10<tm1b(KOMP)Wtsi>/Ints10<tm1b(KOMP)Wtsi>
- Rad9a (RAD9 checkpoint clamp component A): Rad9a<tm1.1(KOMP)Wtsi>/Rad9a<tm1.1(KOMP)Wtsi>
- Lmo4 (LIM domain only 4): Lmo4<tm1Gan>/Lmo4<tm1Gan> PMID:19913004
- Jarid2 (jumonji and AT-rich interaction domain containing 2): Jarid2<jumonji>/Jarid2<jumonji> PMID:7758946
- Tbx20 (T-box 20): Tbx20<em1(IMPC)Mbp>/Tbx20<em1(IMPC)Mbp>
- Atp1b3 (ATPase, Na+/K+ transporting, beta 3 polypeptide): Atp1b3<em1(IMPC)Bay>/Atp1b3<em1(IMPC)Bay>
- Mdm4 (MDM4 regulator of p53): Mdm4<Gt(VICTR20)7Lex>/Mdm4<Gt(VICTR20)7Lex> PMID:12101245
- Znrf3 (zinc and ring finger 3): Znrf3<tm1.1Fcon>/Znrf3<tm1.1Fcon> PMID:22575959
- Grhl2 (grainyhead like transcription factor 2): Grhl2<Gt(AC0205)Wtsi>/Grhl2<Gt(AC0205)Wtsi> PMID:21262862; Grhl2<em1(IMPC)Mbp>/Grhl2<em1(IMPC)Mbp>
- Ubc (ubiquitin C): Ubc<em1(IMPC)Mbp>/Ubc<+>
- Itpk1 (inositol 1,3,4-triphosphate 5/6 kinase): Itpk1<Gt(DTM066)Byg>/Itpk1<Gt(DTM066)Byg> PMID:19482943
- Nufip2 (nuclear FMR1 interacting protein 2): Nufip2<em1(IMPC)J>/Nufip2<em1(IMPC)J>
- Sox4 (SRY (sex determining region Y)-box 4): Sox4<em1(IMPC)Mbp>/Sox4<em1(IMPC)Mbp>
- Sufu (SUFU negative regulator of hedgehog signaling): Sufu<Gt(XB699)Byg>/Sufu<Gt(XB699)Byg> PMID:17452975; Sufu<tm1b(KOMP)Wtsi>/Sufu<tm1b(KOMP)Wtsi>
- Spint2 (serine protease inhibitor, Kunitz type 2): Spint2<Gt(KST272)Byg>/Spint2<Gt(KST272)Byg> PMID:22952456
- Pcgf1 (polycomb group ring finger 1): Pcgf1<tm1.1(KOMP)Vlcg>/Pcgf1<tm1.1(KOMP)Vlcg>
- Inpp5e (inositol polyphosphate-5-phosphatase E): Inpp5e<tm1.1(KOMP)Vlcg>/Inpp5e<tm1.1(KOMP)Vlcg>
- Vcl (vinculin): Vcl<tm1Eda>/Vcl<tm1Eda> PMID:9486805
- Utp4 (UTP4 small subunit processome component): Utp4<em1(IMPC)J>/Utp4<+>
- Pigq (phosphatidylinositol glycan anchor biosynthesis, class Q): Pigq<tm2b(EUCOMM)Wtsi>/Pigq<tm2b(EUCOMM)Wtsi>
- Pygo2 (pygopus 2): Pygo2<tm1b(EUCOMM)Wtsi>/Pygo2<tm1b(EUCOMM)Wtsi>
- Strap (serine/threonine kinase receptor associated protein): Strap<Gt(ROSA)71Sor>/Strap<Gt(ROSA)71Sor> PMID:14981515
- Kdm6a (lysine (K)-specific demethylase 6A): Kdm6a<tm1.2Kaig>/Kdm6a<tm1.2Kaig> PMID:22949634; Kdm6a<tm1.2Kaig>/Y PMID:22949634; Kdm6a<tm1b(EUCOMM)Jae>/Kdm6a<tm1b(EUCOMM)Jae> PMID:22826230
- Krit1 (KRIT1, ankyrin repeat containing): Krit1<tm1.1(KOMP)Vlcg>/Krit1<tm1.1(KOMP)Vlcg>
- Csnk2a1 (casein kinase 2, alpha 1 polypeptide): Csnk2a1<tm1Dcs>/Csnk2a1<tm1Dcs> PMID:17954558
- Cgn (cingulin): Cgn<tm1b(KOMP)Wtsi>/Cgn<tm1b(KOMP)Wtsi>
- Slc39a4 (solute carrier family 39 (zinc transporter), member 4): Slc39a4<tm1.1(KOMP)Wtsi>/Slc39a4<+>
- Casp9 (caspase 9): Casp9<tm1Flv>/Casp9<tm1Flv> PMID:9708735
- Mdh2 (malate dehydrogenase 2, NAD (mitochondrial)): Mdh2<em1(IMPC)Bay>/Mdh2<em1(IMPC)Bay>

Further genes annotated to more specific terms (249):
Gpr161 Rapgef2 Sp8 Cnnm2 Cpox Glrx3 Zic3 Xist Rgma Cwc22 Deaf1 Setd2 Sec23a Tsc2 Mirc5 Alx1 Pip5k1c Arpc5 Snai2 97c2 Mthfd1l Lemd2 Shroom3 Krt14 Fgf8
Nalcn Qki Arid1a Ovol2 Gen1 Sall2 Brca1 Ift88 Emg1 Amt Gldc Traf4 Lasp1 Unc5b Fbxl5 Dync2i2 Prrx1 Erf Suz12 Chtop Abi1 Ski Arhgef7 Pkn2 Cited2
Crebbp Hoxa1 Zc3h11a Twist1 Tmed2 Pten Smad5 Numb Apaf1 Cdk20 Kdm2a Smg5 Zic5 l4Jus2 Zfp36l1 Cfl1 gpg2 Pdgfra Tgfb2 Fzd3 Rbm22 Mbd4 Fdft1 Cyp26a1 Nxn
Rad9b Ift122 Rtel1 Zic2 Dnmt1 Slc31a1 Coq7 m7Anu Pkd1 Mbd6 Med31 T Ehmt2 Rax Kmt2b Zfp568 Rraga Shb Hes1 Gas2l2 Dlc1 Rbbp4 m5Sapc Ptpn9 Alx3
Elp1 Foxp4 Med24 Folr1 Gcm2 Kdm2b Foxc2 Slc25a19 Lias Ppp1r35 Msgn1 Tgfb1 Fkbp8 Pedm52 Dnmt3b Dnmt3l Pdgfc Itgb1 Fkbp1a Aldh1a2 Dlg5 Mgat1 Atp2c1 Tsc1 Supt20
Grip1 Larp7 Med12 Cep97 Map3k4 Gli3 Trim71 Enpp2 Tmem67 Plxnb2 Myc Marcks F2r Xpo1 Arl13b Cc2d2a m12Bei Mdfi Lmx1a Ptpn11 Tcof1 Marcksl1 Crkl Dync2li1 Dnm1
Tenm4 Rere Set Rpl38 Hacd2 Ift46 Plpp3 Brca2 Csde1 Gatad2a Dvl2 Pccb Ep300 Ift57 Ift38 Lrp2 Sp2 Serpinh1 Sall4 Adnp Zeb1 Foxb1 Tmem70 Txn2 sno
Bmp2 Trp53bp2 Rybp Hira Mesp2 Srd5a3 Wnt3a Ccdc160 Lama5 Pak2 Rbm12 Luzp1 Axin2 Dlx6 Hus1 Atmin Kitl Frem2 Xpo5 Nckap1 Mks1 nt Actg1 Tfb1m Mesp1
Brd1 Por Ptk7 Ufsp2 Axin1 Dact1 Ddx11 Fen1 Tctn1 Terc Hgs Zfp148 Prickle1 Tbr1 Cyfip1 Mirc20 Pax3 Tctn2 Apbb2 Usp9x Xrn1 Ss18 Kdm8 g2e Zeb2
Mttp Dlx5 Kif3b Sestd1 Ipmk Hif1a Myb Palld Skax14 Crb2 Ubr2 Tulp3 Phactr4 Mut1170 Ehmt1 Zc3h4 Otx2 Snx13 Patz1 Calr Stil Bcl10 Map3k7 Ago2

Identifier: MP:0003720
Synonyms: abnormal neural fold fusion; abnormal neural tube fusion
Parent terms: is a abnormal neural tube morphology
Child terms with annotated genes: incomplete rostral neuropore closure (73); open neural tube (234); delayed neural tube closure (34); incomplete caudal neuropore closure (13)
